# negative regulation of transcription, DNA-templated (GO:0045892)

Organism: Drosophila melanogaster
Source: FlyEnrichr library GO Biological Process 2018
Set type: genes annotated to a Gene Ontology biological process

Genes (140):
- dl (dorsal)
- N (Notch)
- CG12384 (uncharacterized protein)
- Elba2 (Early boundary activity 2)
- E(spl)m7-HLH (Enhancer of split m7, helix-loop-helix)
- CG1233 (uncharacterized protein)
- CG32767 (uncharacterized protein)
- al (aristaless)
- CoRest (CoRest)
- scrt (scratch)
- CtBP (C-terminal Binding Protein)
- CG17328 (uncharacterized protein)
- Pcl (Polycomblike)
- CG6220 (uncharacterized protein)
- Gsc (Goosecoid)
- eyg (eyegone)
- so (sine oculis)
- en (engrailed)
- D (Dichaete)
- indra (indra)
- TH1 (TH1)
- CG10631 (uncharacterized protein)
- Sox15 (Sox box protein 15)
- Eip75B (Ecdysone-induced protein 75B)
- Psc (Posterior sex combs)
- scrib (scribble)
- fs(1)h (female sterile (1) homeotic)
- rn (rotund)
- salm (spalt major)
- kis (kismet)
- shn (schnurri)
- cbt (cabut)
- Su(var)205 (Suppressor of variegation 205)
- Mnt (Mnt)
- abo (abnormal oocyte)
- Vsx2 (Visual system homeobox 2)
- Rh6 (Rhodopsin 6)
- tim (timeless)
- Chi (Chip)
- asf1 (anti-silencing factor 1)
- cyc (cycle)
- pad (poils au dos)
- CG10959 (uncharacterized protein)
- Mi-2 (Mi-2)
- aop (anterior open)
- emc (extra macrochaetae)
- E(spl)mbeta-HLH (Enhancer of split mbeta, helix-loop-helix)
- E(z) (Enhancer of zeste)
- Hsf (Heat shock factor)
- crol (crooked legs)
- E(spl)mgamma-HLH (Enhancer of split mgamma, helix-loop-helix)
- CG17568 (uncharacterized protein)
- ct (cut)
- tio (tiptop)
- CG8677 (uncharacterized protein)
- fkh (fork head)
- d4 (d4)
- Hr3 (Hormone receptor 3)
- Ssb-c31a (Single stranded-binding protein c31A)
- simj (simjang)
- L (Lobe)
- Caf1-55 (Chromatin assembly factor 1, p55 subunit)
- CG7691 (uncharacterized protein)
- brk (brinker)
- hry (hairy)
- seq (sequoia)
- Dif (Dorsal-related immunity factor)
- btd (buttonhead)
- pnr (pannier)
- CG12236 (uncharacterized protein)
- abd-A (abdominal A)
- Hmx (H6-like-homeobox)
- Tgi (Tondu-domain-containing Growth Inhibitor)
- chn (charlatan)
- arx (asterix)
- slou (slouch)
- bowl (brother of odd with entrails limited)
- sug (sugarbabe)
- CTCF (CTCF)
- Ino80 (INO80 complex subunit)
- CG4872 (uncharacterized protein)
- cry (cryptochrome)
- Sox102F (Sox102F)
- CG1894 (uncharacterized protein)
- sd (scalloped)
- ab (abrupt)
- Acf (ATP-dependent chromatin assembly factor large subunit)
- mirr (mirror)
- tey (teyrha-meyrha)
- CG9932 (uncharacterized protein)
- dve (defective proventriculus)
- nanos (nanos)
- enok (enoki mushroom)
- Vsx1 (Visual system homeobox 1)
- mip120 (Myb-interacting protein 120)
- chm (chameau)
- Su(z)12 (Su(z)12)
- CG17806 (uncharacterized protein)
- CG1663 (uncharacterized protein)
- Dsp1 (Dorsal switch protein 1)
- Asx (Additional sex combs)
- vnd (ventral nervous system defective)
- NELF-B (NELF-B)
- Rbf (Retinoblastoma-family protein)
- ttk (tramtrack)
- Tip60 (Tat interactive protein 60kDa)
- insv (insensitive)
- arm (armadillo)
- CG6254 (uncharacterized protein)
- ss (spineless)
- polybromo (polybromo)
- retn (retained)
- Pc (Polycomb)
- run (runt)
- tin (tinman)
- Jra (Jun-related antigen)
- CG11398 (uncharacterized protein)
- CG3847 (uncharacterized protein)
- pan (pangolin)
- TfAP-2 (Transcription factor AP-2)
- CG3065 (uncharacterized protein)
- stc (shuttle craft)
- CG14655 (uncharacterized protein)
- mid (midline)
- knrl (knirps-like)
- tth (toothrin)
- mip130 (Myb-interacting protein 130)
- salr (spalt-related)
- Rbf2 (Retinoblastoma-family protein 2)
- tgo (tango)
- cwo (clockwork orange)
- bi (bifid)
- B-H2 (BarH2)
- Bin1 (Bicoid interacting protein 1)
- cic (capicua)
- B-H1 (BarH1)
- Scm (Sex comb on midleg)
- Eip78C (Ecdysone-induced protein 78C)
- Dfd (Deformed)
- sbb (scribbler)
